PTP4A1
Homo sapiens, Harmonizome dataset DEPOD Substrates of Phosphatases

protein tyrosine phosphatase type IVA, member 1. This gene encodes a member of a small class of prenylated protein tyrosine phosphatases (PTPs), which contain a PTP domain and a characteristic C-terminal prenylation motif. The encoded protein is a cell signaling molecule that plays regulatory roles in a variety of cellular processes, including cell proliferation and migration. The protein may also be involved in cancer development and metastasis. This tyrosine phosphatase is a nuclear protein, but may associate with plasma membrane by means of its prenylation motif. Pseudogenes related to this gene are located on chromosomes 1, 2, 5, 7, 11 and X. [provided by RefSeq, Jun 2013] (NCBI Entrez Gene Database, 7803)

Link: http://www.koehn.embl.de/depod/showp.php?gene=PTP4A1
Set type: phosphatase
Association: substrate-phosphatase associations from curation of literature and protein informatics databases
Measurement: association by data aggregation

Genes (1):
ATF7
